Organism: Homo sapiens
Source: Enrichr library CellMarker 2024
Set type: marker genes of a cell type
Resource: http://bio-bigdata.hrbmu.edu.cn/CellMarker/

Genes (32):
CD44, CEACAM6, S100A9, CD24, FCGR2A, FCAR, CD177, PPP1R9B, CEACAM8, CSF2RA, TLR6, MPO, CD93, FCGR3B, CD55, ITGAM, FCGR3A, PGAP1, SELP, TLR1, CD14, TLR9, NECTIN2, CR1, TLR4,
CXCR1, CSF3R, MME, TLR2, FUT4, ITGB2, S100A8

Gene set: Neutrophil Undefined Human
